Brain edema
Rattus norvegicus, miEAA, MNDR mature

microRNAs (36):
- rno-let-7c-5p
- rno-miR-125a-3p
- rno-miR-130a-3p
- rno-miR-136-5p
- rno-miR-154-5p
- rno-miR-186-5p
- rno-miR-21-5p
- rno-miR-224-5p
- rno-miR-28-5p
- rno-miR-292-5p
- rno-miR-326-3p
- rno-miR-328a-3p
- rno-miR-330-5p
- rno-miR-342-3p
- rno-miR-346
- rno-miR-370-3p
- rno-miR-377-3p
- rno-miR-378a-3p
- rno-miR-378a-5p
- rno-miR-384-3p
- rno-miR-384-5p
- rno-miR-410-3p
- rno-miR-411-5p
- rno-miR-421-5p
- rno-miR-431
- rno-miR-488-3p
- rno-miR-494-3p
- rno-miR-505-3p
- rno-miR-539-5p
- rno-miR-542-3p
- rno-miR-542-5p
- rno-miR-543-5p
- rno-miR-544-3p
- rno-miR-592
- rno-miR-708-5p
- rno-miR-758-3p
